Transcription factor: FOXO4 (forkhead box O4)
Species: Homo sapiens
Database: ChEA3 tissue library, osteoblast
Content: genes co-expressed with the factor in samples of this tissue

Co-expressed genes (300):
RGMA ABHD8 FAXDC2 BAX AC008132.13 ZNF219 ELF3 HEXD FBXO44 CYB5A CICP27 GYPC WHAMM CMBL CASP1 YPEL3 ZDHHC24 DOC2A HLA-F ROM1 SLC38A9 RP11-15E1.6 RP5-875O13.6 FLT3LG BTN3A2
TRIM69 TSSC2 WBP1 PIDD1 EXPH5 TMEM216 BEX3 TAF8 APOL3 PINK1 PKD1L2 MED28 PHLDB3 SLC15A3 NINJ1 HSD11B1L MYLKP1 ISCU AVPR1A ING5 PLCD3 NOP53 RP11-192H23.4 MED29 DAPK2
IFITM1 RP11-795A2.2 TCEAL4 KRT8P48 PRSS59P APBA3 FTH1 DEAF1 SERPINB9 CNNM1 TMUB2 CCDC69 SYNGR1 SLC19A3 FBXO27 ACBD4 CHST12 TMEM205 CRTAP HECW1 SAA1 ZNF385A IFITM3 NATD1 SOD2
C15orf40 APOE NR1H3 CLN3 CD82 SULT1C4 ABTB1 TLCD2 LETMD1 PGPEP1 METTL21A PEX5 PSPN ZNF444 FUZ SLC25A34 GPX1 XPC AC016908.1 ADIPOR1P2 ANKRD26P3 CRYGEP CTC-344H19.6 CTC-394G3.2 CTD-2026D23.1
HNRNPH3P1 MTND6P25 OR1D2 OR2AJ1 OR4F14P OR5D13 OR7A11P OR7E85P OR7H1P OR8B12 RP11-197P3.1 RP11-307N16.7 RP11-758H6.1 RP11-796L2.1 RP4-775D17.1 SDHDP1 VN1R96P XXBAC-BPG118E17.10 TMEM35B NUDT9 KRTAP13-3 VWCE ORMDL3 BBC3 AADACL4
TSPAN10 SAMHD1 CIMAP1B PHYHD1 RP11-321E2.6 MAP2K7 SHE SEMA4D HTR1E KRT18P6 MMP27 BCRP2 CXorf49 CXorf49B IFIH1 OR4D8P SLC25A5P9 CPT1C MAPKBP1 TCEAL1 MARCHF10 TYSND1 UNC79 USP49 PCED1A
GPR37L1 NME3 NBPF3 TBPL2 PLA2G4C IL32 PYCARD H2BC5 MGARP MITF NECAB3 GPX4 PEX11A C12orf76 SLC43A2 SIAE SPIRE2 IFI6 GBP4 TRIM41 AMDHD1 TCEA2 ABCC9 ACACB TSLIG3C
FCGRT SPR HSD17B1 SULT1C2 GABARAPL1 APOBEC3D DNAJC4 MED9 KCNIP3 OR4N1P PRAMEF11 RETNLB KLC4 GRTP1 COQ8A SPSB3 SH2D3A IRF3 RP11-302F12.2 AVIL KIR2DL3 RAX CEBPD SORBS1 ZNF843
CTD-3088G3.8 SCG5 EXD3 GOLGA2P6 C1QTNF7 C2orf81 RILPL2 AGTRAP ACSS1 ARHGEF25 STAP2 LYPD5 TNFSF14 DRD3 PRKG2 OR6V1 FDXR CST3 MLYCD HYPK CHCHD10 H2BC12 QTRT1 CFC1 NFKBIE
TMT1A ZBTB16 HSD17B11 AKR1B1 GARIN3 CYB5R5 SLC25A51P1 TRIM56 SAA2 PANK2 CSF3R SVOPL LRTOMT PRAM1 ZNF707 UCN3 PGS1 LRRC25 UNC13D SECTM1 TEX264 MIMS2 IRF7 TYMP TMEM266
ZBTB47 TRIM73 ORM2 METTL25B ENPP7 TFDP2 AFMID BCAS1 IRS2 MTERF4 CFLAR POM121L7P GRAPL TNFSF12 CACNA1A RP11-1348G14.7 AKAP8L POM121L3P SH3PXD2A SNHG32 CYBA BTN3A1 STK11 RPL13 SALL1P1
ALAD FCHO1 BCO1 SLC22A20P ABLIM3 CLMN GSDMD FAAP20 CEBPB MOB2 SIRT5 HOXB1 CLIC6 PTK2B TRABD2A PFN3 ADM PRSS27 TCF21 AC079325.5 AP006294.2 C10orf120 CTD-3187F8.12 CYB5AP4 GLT6D1
